# NONHSAG039038

Organism: Homo sapiens
Source: miEAA, NPInter mature

microRNAs (4):
- hsa-miR-144-3p
- hsa-miR-212-5p
- hsa-miR-196b-3p
- hsa-miR-132-3p
